# Upregulated in mesenchymal TNBC (n=11) relative to non-mesenchymal (n=40) from the dataset GSE95700

Organism: Homo sapiens
Source: Enrichr library Enrichr Users Contributed Lists 2020
Set type: gene lists contributed by users
Resource: https://maayanlab.cloud/Enrichr

Genes (126):
ABI2 ACTN1 AHNAK2 AKAP13 ANGPT1 ANTXR1 BAG5 BEND4 BICD2 BMP8A BMP8B BRD4 CA11 CALU CATSPERD CCAR2 CD109 CDC14B CDC14C CDCA4 CHRM3 CHST3 CHST5 CHST6 CLEC5A
COL2A1 COLGALT1 DERL3 DHX36 DLGAP4 DLX5 DLX6 DMPK DNM3 DSC3 EFNB3 ENO2 EPHA6 EPS15L1 FAM168B FOXL1 FURIN GIT2 GLB1L GLG1 GOLIM4 GPC1 GRIK3 HHIP IGF2BP1
ITM2C KCNIP4 KDELR3 KMT5B KRT17 LEFTY1 LMAN2L LOXL2 LRRC28 LTBP1 LYNX1 LYNX1-SLURP2 MAP1B MED13 MEF2A MFGE8 MGAT5 MID1 MOG MXRA7 MYLK NANP NCAM1 NCK2 NDE1
NDUFA10 NOTCH3 NPR3 NT5E NTF3 OFCC1 OR7A10 OR7A17 PLEC PRKCA PTAR1 PTCH1 PTX3 PYGB RCN2 REG1A REG1B ROPN1 ROPN1B RPUSD3 SCRG1 SEMA4F SERPINB13 SERPINB5 SERTM1
SHC4 SLC24A3 SLC29A1 SLC2A1 SLC38A12 SLC6A2 SLN SOX6 SPINK1 SYNE1 SYNGR3 SYNM TCF7L2 TCP11L1 TIAM2 TMEM185B TNNC1 TPM4 TRDMT1 TTC7A WIF1 WWTR1 XYLT1 ZBTB10 ZNF469
ZNF592

Study: GSE95700
